# negative regulation of sphingolipid biosynthetic process

Organism: Mus musculus
Source: Gene Ontology annotations
Aspect: biological process
Evidence codes: IMP mutant phenotype; ISO sequence orthology

Any process that decreases the rate, frequency or extent of sphingolipid biosynthesis. Sphingolipid biosynthesis is the chemical reactions and pathways resulting in the formation of sphingolipids, any of a class of lipids containing the long-chain amine diol sphingosine or a closely related base (a sphingoid).

Genes annotated directly (2):
- Atg7 (autophagy related 7): acts upstream of or within, IMP (negatively regulates sphingolipid biosynthetic process) PMID:25332431; IMP (occurs in liver; negatively regulates sphingolipid biosynthetic process) PMID:25332431
- Abca2 (ATP-binding cassette, sub-family A member 2): involved in, ISO

Further genes annotated to more specific terms (4):
- Ormdl1 (ORM1-like 1 (S. cerevisiae))
- Ormdl2 (ORM1-like 2 (S. cerevisiae))
- Ormdl3 (ORM1-like 3 (S. cerevisiae))
- Sphk1 (sphingosine kinase 1)

Identifier: GO:0090155
Parent terms: is a negative regulation of lipid biosynthetic process; is a regulation of sphingolipid biosynthetic process
Regulates: negatively regulates sphingolipid biosynthetic process
Child terms with annotated genes: negative regulation of ceramide biosynthetic process (4)
